# PMC6859500-mmc5.xlsx-Common Up T T TAS-126 Common Upregulated Elements In TGF-b And TGF-b TAS

Organism: Homo sapiens
Source: Enrichr library Rummagene signatures
Set type: gene sets mined from supplementary tables of open-access papers
Resource: https://rummagene.com/

Labelled up (122):
PMEPA1, KIFC3, HTR1D, SLC2A12, NEURL3, TGM2, ADAMTS15, ARL4C, GABBR2, CCM2L, CAMK1D, AMIGO2, ABLIM3, PRR9, RDH16, PTPRB, SERPINE1, KPNA7, MMP2, RASD2, PADI1, CDH2, CGB2, PLXNA4, HERC3,
CGB1, HPCAL4, GRID1, MYOZ1, PRR5L, VASN, DYSF, CD86, TGFB2, FIBCD1, CGB3, GPR75, VGLL4, BIRC7, WNT3, KLHL6, TAS1R3, RASGRP1, MAMDC2, CGB5, LAMC2, CHST11, LTBP1, COL16A1, KIF3C,
TMEM86A, SHANK2, ADAM19, PAPPA, HS3ST2, COL5A1, ADCY1, PHEX, FAM221A, TPM1, LARGE2, DNAH5, MARCKSL1, R3HDML, PRKCA, SIK1, AMTN, FOXL1, MYOM3, STK32A, SPOCK1, RGS7, FLRT2, HSF2BP, TGFBI,
PHLDB1, NFATC2, FZD1, MAF, AKAP12, GEM, MMP9, KANK4, KCNK3, ITGB6, OLFM2, FN1, SH3GL3, SPOCD1, FGF1, LIX1L, SLC1A4, CGB8, SEMA5B, MTURN, TMEM88, TAGLN, PDE4C, CGB7, CSDC2,
AQP1, SIRPA, SCN7A, SOX9, DCBLD1, CST6, SKIL, ADRA1B, CCN2, SDR9C7, HEG1, PADI3, NGF, SMIM3, IL11, PDGFB, CNTF, LIPG, SEMA7A, PALLD, CSF1R, LHB

Study: PMC6859500
